Organism: Rattus norvegicus
Source: Rat Genome Database disease ontology annotations
Evidence codes: ISO sequence orthology; ISS sequence or structural similarity

Genes annotated directly (3):
- Gne (glucosamine (UDP-N-acetyl)-2-epimerase/N-acetylmannosamine kinase): ISO from CTD; ISO from OMIM; ISO from ClinVar PMID:10330343
- Rag2 (recombination activating 2): ISO from ClinVar PMID:25741868
- Slc17a5 (solute carrier family 17 member 5): ISO from CTD; ISO from OMIM; ISO from ClinVar PMID:10069709; 3 more

Disease: sialuria
A lysosomal storage disease characterized by increased sialic acid in the urine.
Identifier: DOID:3659
Synonyms: Finnish Type Sialuria; Finnish type sialurias; NSD; Salla Disease; SD; Sialic Acid Storage Disease
Parent terms: is a Lysosomal Storage Diseases, Nervous System
Child terms with annotated genes: Free Sialic Acid Storage Disease (1); French Type Sialuria (1); Infantile Sialic Storage Disease (1)
